# MLX (MAX dimerization protein MLX)

Organism: Homo sapiens
Source: ChEA3 tissue library, colon
Content: genes co-expressed with the factor in samples of this tissue

Co-expressed genes (300):
PPP1R11, PPCS, CYSTM1, PRR13, CHMP2A, PLGRKT, BLOC1S1, TSPAN1, ETHE1, GDPD3, PYM1, S100A10, SIRAL1, PPP1R14D, B3GNT3, CKMT1B, SLC35C1, CFL1, DOK4, DHDDS, STYK1, ORMDL2, PKIB, SRI, TMEM9B,
CLRN3, TMEM54, GALE, AGR3, VPS25, FXYD3, ASL, C6orf136, ABHD17C, RHOC, RER1, PRSS16, CALML4, PRR15, STX19, BCAS1, COXFA4L3, RIPK3, ZG16, PGCKA1, TMEM45B, ACY1, CASP7, DHRS9, MAPK3,
COX5A, TTC39A, DBNDD2, VDR, PNKD, RAB25, CRYL1, TMEM125, NDUFS2, SLC67A1, ABRACL, TMEM164, KLC4, VILL, DQX1, VSIG2, ZDHHC12, SCAMP2, MPDU1, MYL12A, NDUFA1, TMC4, NDUFA6, C11orf86, TTC38,
PIP5K1B, NDUFB3, PLEKHJ1, DBI, TCTA, MMP28, MPI, EPS8L3, IL22RA1, PRSS8, CCDC68, CPTP, TMEM253, CA12, NAT1, TRIM14, DECR1, NAT2, SERINC2, HDAC1, BAK1, ARPC3, IL17RE, COX5B, CASP6,
CNPPD1, HMGCL, CLDN7, CLTB, JAGN1, CLCN2, IDH3G, MGST1, SMDT1, COA3, TAX1BP3, CBLC, SLC67A1-AS, SMAP1, SSH3, HDHD3, RNPEP, C1orf226, MISP, TMEM120A, TST, ACOT8, ATP5MC1, COQ9, CLIC1,
GUCD1, ZFAND2B, DDT, SLC44A4, ESRP2, EIF4E2, PPARD, AKR1B10, PLAC8, NDUFS3, UQCRQ, STAP2, CAPG, P2RY2, NDUFA10, NAPA, FOXA3, TJP3, FUT6, SCP2, DHRS11, TTC22, SPHK2, GCNT3, TXNDC17,
LYPLA2, TDP2, CMBL, TRIM3, INAVA, ENTPD5, CSTB, GPR15LG, NGEF, PRDX6, ZBTB7B, PTK6, ARAF, CISD3, PTRHD1, TMEM184A, RUSC1, ANKS4B, GPA33, TRPT1, TMEM82, MGLL, HSBP1L1, TPMT, AOC1,
STXBP2, TMEM179B, STX12, SCNN1A, NT5C, FAM3D, CKMT1A, DNPEP, DYNLL1, NHERF4, CA2, FUT2, BTNL8, ATP5F1C, KRT20, ACO2, UGP2, INPP5J, MOGAT2, DYNLT1, SLC61A1, NIPSNAP3A, SNX7, NIT1, PACSIN2,
EIF3K, SDCBP2, GMPPA, SGK2, LDHD, FMO5, LGALS4, ZFYVE27, RHBDL2, TMEM141, DLG3, POU2AF3, ATG4D, RAB27A, SIRT6, PTPRH, ALAD, GPR39, STX18, MTM1, TSG101, HNF1B, TPRN, NDUFB10, ZFPL1,
BPNT1, PRRG2, RHOF, EAPP, TMEM150B, CACFD1, TINAG, MACIR, BICDL2, HHLA2, TDRD7, C4orf33, AGR2, PLEKHA7, TOM1, AKR1A1, PEX11A, TNFRSF21, ALAS1, CHMP5, FUT3, CRB3, TMBIM4, SDHD, FABP1,
GORASP1, MS4A12, HECTD3, LGALS9C, ATP6V0D1, SLC37A1, LRRC19, KCNK1, WWP2, LAMTOR5, APPL2, PDLIM1, OSBPL7, FA2H, GRTP1, NOSTRIN, GIPC1, HTATIP2, ZFAND6, PLCD3, RASSF7, TRAPPC14, AKR7A3, ANXA11, PEX11B,
RNF7, ERLN, SQOR, CHMP4B, TPRG1L, SLC45A3, ARHGEF5, SERF2, PRR15L, IL10RB, SLC25A11, VWA5A, CYB561D2, UQCRFS1, ZFYVE19, GFUS, ITM2C, ARHGEF18, USP2, TSTD1, C2CD2L, IMPA1, GSDMB, ADTRP, PRXL2B
